NONHSAG029970
Homo sapiens, miEAA, NPInter mature

microRNAs (2):
hsa-miR-365a-3p, hsa-miR-365b-3p
